Organism: Homo sapiens
Source: miEAA, miRTarBase mature

microRNAs (1):
hsa-miR-335-5p

microRNA set: CCDC146
